TLR ECSIT MEKK1 JNK
Homo sapiens, INOH, ConsensusPathDB

Genes (26):
IL1A MAP2K2 MAP2K4 MAPK8 MAP2K6 MAP2K3 IL1R1 CD14 IRAK1 MAP2K1 IL1RAP IRAK4 MAP3K1 LBP TRAF6 MAPK10 LY96 MAP2K5 TOLLIP MAP2K7 MAPK9 JUN IL1B MYD88 ECSIT
TLR4
